Circadian Clock and Sleep Regulation by Melatonin
Homo sapiens, Enrichr library Elsevier Pathway Collection

Set type: genes taking part in a curated pathway
Resource: http://www.transgene.ru/disease-pathways/

Genes (19):
BHLHE41 BMAL1 CLOCK CREB1 CRY1 CRY2 CSNK1D CSNK1E GNAI1 ITPR1 MTNR1A NPAS2 NR1D1 NR1D2 PER1 PER2 PER3 RORA RORB
